Organism: Homo sapiens
Source: Harmonizome dataset Pathway Commons Protein-Protein Interactions
Set type: interacting protein
Association: protein-protein associations from low-throughput or high-throughput protein-protein interaction data
Measurement: association by data aggregation

Genes (593):
ABCF1, ABR, ACAP2, ACOT11, ACTN4, ADAM10, ADRM1, AGK, AHNAK, AIDA, AKT1S1, ANKRD11, ANXA1, ANXA11, ANXA2, ANXA3, ANXA4, ANXA5, ANXA6, ANXA7, ANXA9, AP1G1, AP1M2, AP2A1, AP2B1,
AP3D1, ARAP1, ARCN1, ARF1, ARF4, ARHGAP35, ARHGAP8, ARHGEF10L, ARL1, ARL2, ARL6IP1, ARL8A, ASAH1, ASPSCR1, ATG5, ATG7, ATM, ATP2A2, ATP5F1B, ATP6V0C, ATP6V0D1, ATP6V1A, ATP6V1B2, ATP6V1C1, ATP6V1C2,
ATP6V1D, ATP6V1E1, ATP6V1G1, ATP6V1H, ATXN10, BAZ1A, BAZ1B, BCAP29, BCAP31, BCAR1, BCAR3, BCCIP, BET1, BIN1, BLOC1S5, BLOC1S6, CAB39, CACYBP, CADPS2, CALR, CANX, CASK, CAV1, CBL, CBLB,
CCDC50, CCND1, CCT3, CCT4, CCT5, CCT8, CDC42, CDC42BPB, CDC5L, CDCP1, CDIPT, CDK1, CDK4, CDK5, CENPV, CEP55, CFL1, CHD3, CHD4, CHMP1A, CHMP1B, CHMP2A, CHMP5, CHP1, CISD2,
CKAP4, CKAP5, CLTA, CLTC, CNN2, CNPY3, COG3, COG4, COMMD3, COPB1, COPB2, COPE, COPG1, COPZ1, CPNE1, CPNE3, CSE1L, CSNK1A1, CSNK2A2, CTNNA1, CTNNB1, CTNND1, DCTN2, DCTN3, DDX1,
DDX17, DDX3X, DDX3Y, DDX5, DGKK, DGKQ, DHX9, DIAPH1, DIDO1, DIMT1, DNAJA1, DNAJA2, DNAJA3, DNM2, DNMBP, DOCK1, DOCK5, DOCK6, DST, DUSP3, DYNC1H1, DYNC1I2, DYNC1LI2, ECSIT, EDC4,
EEF1A1, EEF1A1P5, EEF1A2, EFNB1, EGFR, EHD1, EHD4, EIF2B1, EIF2B2, EIF2B4, EIF2B5, EIF2D, EIF2S1, EIF2S2, EIF2S3, EIF3C, EIPR1, ELMO3, EPB41L2, EPHA2, EPHB4, EPS8, EPS8L2, EPS8L3, ERBB2,
ERGIC1, ERGIC3, ERLIN1, ERLIN2, EXOC1, EXOC2, EXOC3, EXOC4, EXOC5, EXOC6, EXOC7, EXOC8, FASTKD4, FBXO6, FGD4, FHL2, FKBP3, FLII, FLNB, FLOT1, FNBP1L, FRMPD3, FUS, G3BP1, GAA,
GBF1, GDI2, GIGYF2, GLYR1, GNA11, GNAI1, GNAI2, GNAI3, GNAS, GNB1, GOLGA2, GOLIM4, GOLM1, GOLPH3, GOPC, GOSR1, GOSR2, GPRC5A, GRB2, GRIPAP1, GSK3B, H1-4, H2BC7, HCFC1, HGS,
HLA-C, HNRNPF, HNRNPH1, HNRNPK, HNRNPM, HNRNPU, HOOK1, HSP90AB1, HSPA1B, HSPA1L, HSPA5, HSPA8, HSPA9, HSPB1, HSPD1, HTT, IGF2BP3, ILF2, ILKAP, IPCEF1, IQGAP1, IQGAP2, IQGAP3, IRF3, IST1,
JAK1, KCTD9, KHSRP, KIF1A, KIF20B, KIF2A, KIF4A, KIF5B, KIFC1, KLC1, KLC2, KLC4, KPNB1, KRT1, KRT14, KRT17, KRT5, KRT6A, LAMP1, LGMN, LGR5, LIN7C, LMO7, LRCH4, LRP10,
LRRC59, MAD1L1, MAD2L1, MAP2K3, MAP2K4, MAPK1, MAPK14, MAPK3, MAPK7, MAPK8, MAPK8IP3, MAPKAPK3, MAPRE1, MARK2, MCM2, MOSPD2, MRE11, MRPS27, MTOR, MVP, MYH9, MYL6, MYL6B, MYO7B, MYOF,
NAPG, NCAPG, NDUFB8, NELFB, NIBAN2, NME4, NMT1, NRAS, NRBP1, NSF, NSMCE3, NUDC, NUP50, OSBP, OSBPL10, PDCD4, PDCD6, PDCD6IP, PDS5A, PDS5B, PEX19, PFKP, PGAM5, PHB1, PHB2,
PIK3C2B, PIK3R1, PIN1, PITPNA, PITPNB, PKN2, PKP2, PLA2G4A, PLA2G4B, PLEC, PLEK2, PLEKHA2, PLEKHA5, PLEKHA7, PLEKHF2, PLEKHG3, PLEKHH1, PLIN3, PLS1, POLD1, PPM1A, PPP1CA, PPP1CB, PPP1R7, PPP1R9B,
PPP2CA, PPP4R3A, PPP5C, PRAF2, PRKAB1, PRKAG1, PRKAR2A, PRKCD, PRKDC, PSEN1, PTK2, PTK2B, PTP4A1, PTPN1, PXN, QARS, RAB10, RAB11B, RAB13, RAB14, RAB17, RAB18, RAB19, RAB1A, RAB21,
RAB23, RAB2A, RAB33B, RAB35, RAB3GAP1, RAB43, RAB5A, RAB5B, RAB5C, RAB6A, RAB7A, RAB8A, RAB9A, RABAC1, RABEP1, RABL3, RABL6, RAC1, RACGAP1, RACK1, RALA, RALB, RAN, RANBP1, RANBP17,
RANGAP1, RAP1A, RAP1GDS1, RAP2B, RAPGEF4, RASL11A, RBX1, RFC4, RHEB, RHOA, RHOT1, RHOT2, RIF1, RIMS1, RINT1, RMND1, RPS6KA5, RRAS2, RSF1, RSU1, RTCB, RTN3, RTRAF, RUVBL1, S100A11,
SACM1L, SAR1A, SCAMP1, SCAMP2, SCAMP3, SCARB2, SCFD1, SCFD2, SCP2, SDF4, SEC22B, SEC23A, SEC31A, SEC61A1, SEC61B, SEL1L, SEPTIN10, SEPTIN11, SEPTIN14, SEPTIN2, SEPTIN7, SEPTIN8, SEPTIN9, SFN, SFT2D3,
SGK3, SHB, SHC1, SIGMAR1, SKP1, SLC25A3, SLC25A33, SLC25A5, SLC30A9, SLC3A2, SMAD2, SMAD4, SMC1A, SMC2, SMC3, SMC4, SNAP23, SNF8, SNPH, SNX1, SNX12, SNX13, SNX14, SNX2, SNX3,
SNX4, SNX5, SPECC1L, SPTBN1, STAG1, STAM, STAMBPL1, STARD10, STARD5, STAT1, STAT3, STC2, STEAP3, STOML2, STX12, STX16, STX17, STX18, STX3, STX4, STX5, STXBP2, STXBP3, SWAP70, SYK,
SYNE2, SYNJ2BP, TAGLN2, TAP1, TAP2, TBC1D4, TCP1, TEC, TFG, TFRC, TJP1, TJP2, TLN1, TLN2, TM9SF1, TMED10, TMEM109, TNFAIP8, TNK2, TOM1, TP53BP2, TPX2, TRAF6, TRAPPC3, TRAPPC4,
TRIM24, TRIM28, TRIM29, TRRAP, TSGA10, TUBA1A, TUBA1C, TUBB, TXLNA, TXLNG, TXN, UBB, UBC, UCHL3, UHRF1, ULK3, UNC93B1, URGCP, USE1, USH1C, USP8, USP9X, VAC14, VAMP3, VAMP7,
VAMP8, VAPA, VAPB, VASP, VAT1, VAV2, VIPAS39, VPS16, VPS18, VPS25, VPS26A, VPS28, VPS29, VPS33A, VPS33B, VPS35, VPS36, VPS37B, VPS4A, VPS4B, VPS51, VPS52, VPS53, VTA1, VTI1A,
WASF2, WASHC2A, WASL, WRNIP1, XPO4, XPO5, XPO7, XPOT, YBX3, YES1, YWHAE, YWHAQ, YWHAZ, ZFPL1, ZFYVE1, ZW10, ZWILCH, ZWINT

Set: EIF2B3
eukaryotic translation initiation factor 2B, subunit 3 gamma, 58kDa. The protein encoded by this gene is one of the subunits of initiation factor eIF2B, which catalyzes the exchange of eukaryotic initiation factor 2-bound GDP for GTP. It has also been found to function as a cofactor of hepatitis C virus internal ribosome entry site-mediated translation. Mutations in this gene have been associated with leukodystrophy with vanishing white matter. Alternatively spliced transcript variants encoding different isoforms have been found for this gene. [provided by RefSeq, Oct 2009] (NCBI Entrez Gene Database, 8891)
Link: http://www.ncbi.nlm.nih.gov/gene/8891
